iron-sulfur cluster export from the mitochondrion
Saccharomyces cerevisiae S288C, Gene Ontology annotations

The directed movement of iron sulfur clusters from inside the mitochondrion into the cytosol by crossing the inner mitochondrial membrane.

Identifier: GO:0140466
Parent terms: is a iron-sulfur cluster transmembrane transport
Aspect: biological process
Evidence codes: IEA electronic annotation; IMP mutant phenotype

Genes annotated directly (1):
- ATM1 (ATP-binding cassette Fe/S cluster precursor transporter ATM1): involved in, IMP PMID:31040179; IEA
